Organism: Drosophila melanogaster
Source: Gene Ontology annotations
Aspect: molecular function
Evidence codes: IBA biological aspect of ancestor; IEA electronic annotation

Genes annotated directly (1):
- Mulk: enables, IEA; IBA

GO term: acylglycerol kinase activity
Catalysis of the reaction: ATP + acylglycerol = ADP + acyl-sn-glycerol 3-phosphate.
Identifier: GO:0047620
Parent terms: is a kinase activity; is a phosphotransferase activity, alcohol group as acceptor
